# PMC9014106-jitc-2022-004527supp003.xls-MYC TARGET V2-Ensembl Gene Id MYC

Organism: Homo sapiens
Source: Enrichr library Rummagene transcription factors
Set type: gene sets mined from supplementary tables of open-access papers
Resource: https://rummagene.com/

Genes (12):
MCM4, PPRC1, RABEPK, SUPV3L1, MAP3K6, NOLC1, WDR43, RRP12, NOP16, EXOSC5, PUS1, SORD

Study: PMC9014106
